von willebrand factor
Homo sapiens, Harmonizome dataset GAD Gene-Disease Associations

Set type: disease
Association: gene-disease associations curated from genetic association studies
Measurement: genetic association by data aggregation from genome-wide association and other genetic association studies

Genes (10):
ANKRD6, CDH2, DTHD1, EGFLAM, EPB41L4A, GPD2, MYO10, PSMD1, SIPA1L1, VWF
